Organism: Homo sapiens
Source: DISEASES (Jensen lab), knowledge channel; confidence from 1 to 5

Genes annotated directly (2):
- POLH (DNA polymerase eta): confidence 5, MedlinePlus | confidence 4, UniProtKB-KW
- XPA (XPA, DNA damage recognition and repair factor): confidence 5, MedlinePlus | confidence 4, UniProtKB-KW

Genes annotated directly: confidence 5, MedlinePlus (19):
EDAR EDA ERCC2 FLT4 ERCC1 ASXL1 ERCC5 XPC ERCC3 ATP2C1 SRSF2 DDB2 TET2 KIT WNT10A EDARADD RUNX1 ERCC4 DNMT3A

Term: ICD10:Q82
